microRNA set: cellular response to manganese ion (GO:0071287)
Species: Rattus norvegicus
Database: miEAA, GO Annotations indirect mature

microRNAs (6):
- rno-let-7d-5p
- rno-miR-132-3p
- rno-miR-139-5p
- rno-miR-195-5p
- rno-miR-378a-3p
- rno-miR-378a-5p
